# hsa-miR-4801

Organism: Homo sapiens
Source: Harmonizome dataset TargetScan Predicted Nonconserved microRNA Targets
Set type: microRNA
Association: target gene-microRNA associations predicted using nonconserved miRNA seed sequences
Measurement: association by computational motif search

Genes (549):
TUSC3, IMMT, RFC3, PRTG, GPBP1L1, TMA16, PBX2, CFAP61, USPL1, PHLDA1, VWA5A, COL5A1, TP53TG3, AMIGO2, PABIR3, TP53TG3B, ARL5A, TLCD4, ID3, UGT2A3, HMG20A, GTPBP3, POLR3K, USP1, UEVLD,
MBLAC2, NDUFAF6, PMCH, C12orf75, PRKAG2, TTK, SMG7, RASL11B, HMGB2, GABRA6, FASTKD4, ARLN, ADSS1, TET2, DEGS1, STK24, CRHBP, POLR1B, PDYN, GET1, PLEKHA7, ZCCHC17, TARDBP, NUP153, ZNF605,
TMX4, AKAP9, CLEC14A, SGTB, SLITRK2, SNRPB2, HLA-DRA, DNAI4, ZNF134, SVIP, PNN, NETO1, CALCR, SHROOM1, SCG2, SPTLC1, TPGS2, SMIM20, TAF1, NUDT16, LNPK, NRG1, CERT1, NIPSNAP2, ZNF382,
USP38, MRPS10, LOC100505549, NPAS2, IYD, SPAG16, CLDN8, HOXB5, ZNF608, MSR1, CWF19L1, NAT2, UBE4B, CD200R1, KRTAP5-7, DOCK8, TFB1M, DMRT3, CARTPT, PAX3, DSG2, VLDLR, NAT1, SWI5, PDZD8,
ASCC3, C15orf62, MCHR2, ZBTB24, PDS5A, WSCD2, CERS3, CDC6, RAB11A, IRF5, SNAP23, WEE1, NRN1, MFSD6, RABL3, SPTBN1, ZNF12, PTPRR, TRAF3IP2, TERF1, RAPGEF6, PEG3, ASPH, ELF1, PCMTD1,
PPP1R14A, SLC38A4, SLC26A5, TMEM267, ZFR, SACK1C, NF1, CLASP1, ITGA2, TRPM6, NRG4, TRPM8, DCAF4L1, RNF2, STK17A, TBC1D8B, BIRC2, CRIP3, RDH10, CEP44, HOATZ, TVP23C-CDRT4, GORASP2, TCEAL1, RNF39,
OXCT1, SSTR2, NOS2, FGF13, RFK, DGKE, GRIA2, GPLD1, PELO, ARMCX1, RNF11, IL36G, FZD10, PRKACB, OR7A5, CCDC184, SH3TC2, CAPN1, EPM2AIP1, IL38, ABLIM3, CXCR4, CDRT4, ZNF571, BDP1,
SRP72, FSCB, TRPA1, RRM2, PDE4A, PBLD, RIC1, SP2, SON, MIS12, ADRB3, CCDC136, FAM110B, IDI1, RAD51, GRM3, CDCA3, ATPAF1, CMSS1, DENND1B, ANKMY2, KCNU1, MSRB3, TGIF2LY, ARHGAP12,
NRP1, CHRNA7, ELL2, OTUD1, NUAK2, EGR1, CCL23, PAQR8, PCSK5, HPSE, TMEM140, PRPSAP2, MLLT10, NAP1L3, CMTM6, CHRFAM7A, CCDC172, OPTC, TAGLN3, MID2, ALG6, IDH3A, FAM117A, ITM2B, PLXNA4,
DCAF5, SYNCRIP, AZIN1, TCEAL7, CT45A5, MPI, MYO16, LYPLA1, ZFAND4, C1GALT1, SENP6, EEF1E1, ELOVL1, ITGAV, HMOX1, IFT74, TIFA, AKR1C2, MATCAP2, HOXD9, RIMS3, AGPAT5, DKC1, LYRM7, SLC4A10,
C1orf56, RTCA, KLF10, MCF2, LAPTM5, KIF11, THYN1, SCGB2A1, DDX24, SYT14, LCT, KLRG1, CSE1L, MMRN2, ANKRD18A, TOP2B, RSBN1, CPEB4, ZNF37A, ENPP4, TBL1Y, KLF11, GNG12, ALS2, ABI1,
TNIK, COMMD5, NFATC3, HNMT, HSPA6, CCDC93, LLPH, PROS1, EIF5B, TMEM135, USP46, SPHKAP, KBTBD8, MTDH, KCNQ3, SC5D, GBP1, SHPRH, IFNAR1, C12orf76, LRIT3, JRKL, SLC71A1, GNL1, STXBP5,
PHF11, VIRMA, PLIN1, CD47, SSX4B, SPIN2B, RIMKLB, NEIL3, TAX1BP1, DGKG, NPTN, NRXN1, TBXT, SSX4, RPS6KB1, MAGED4B, ACVR2A, NONO, FAXC, MAGED4, LIG4, RNF6, UGDH, RIMS1, GLI3,
FGF9, DEPTOR, DIPK1C, FIBIN, NIPAL3, IFT57, MRPS14, DIAPH1, TNNI3K, RPL13, C4orf46, FZD7, ZBTB1, HCAR1, PIGH, SKIDA1, C5AR1, PI15, GAB2, SLC7A2, TSLP, CELF1, ESYT3, PRRG2, MAGEA1,
CTLA4, DACT1, MAPKAPK3, PDP2, CEP43, LCOR, FPGT-TNNI3K, PRDM2, SF3B1, LSM4, ZNF197, CRYGB, GIMAP8, SPATA13, CRPPA, OPALIN, C17orf75, CNTN2, ARMC8, ZCCHC14, OR2L13, TTN, ZPBP2, ACLY, TP53BP1,
RTN1, PAOX, ZNF473, CYB5R4, SUCLG2, COBLL1, HAGH, KLRC3, HPS5, TRDMT1, RECK, COX6C, MRPL19, SPDYA, MSRA, MAP3K20, TSPAN3, GOLM1, TSPYL5, ADRB1, DGCR2, MXI1, RHOT1, SBDS, LSM14B,
CUL4A, ITPRIP, EPPK1, ERMP1, DSCR4, ADAMTS3, MASTL, HCCS, FOXO3, DIDO1, IMPA1, IMP3, SMIM8, MED27, MAP7D3, DGKA, MCPH1, EML1, RBFOX2, MARK3, RCBTB2, RSPO3, TMEM87B, DEFA5, MEAK7,
RAC2, FLRT3, NATD1, TMEM64, STK25, SESN1, ABCB10, SLC25A43, MAP7D2, TESMIN, MTUS1, MARCHF6, OR11A1, DCAF12, TCP10L2, TDRD10, PABIR1, ESRRG, LDAF1, GASK1B, KLF17, MED31, MIMS2, ADAM18, BMS1,
BNIP3, NPAP1, ADAMTS9, SPRY3, ABHD17C, GTF3C3, SEH1L, RALB, CSNK1G3, PSMA8, ASF1B, CRAMP1, RNF182, CFTR, GHITM, ZSCAN23, DLK1, PGM2L1, ILF3, NSD3, SLC67A2, HECTD2, FOXC1, FCRLB, LZIC,
CDC73, SLC19A3, TIA1, GABBR1, VDAC1, BEND7, CWC15, RNF138, IDS, CDK9, HTR2C, CHM, DCAF17, CPED1, FLVCR1, CISD2, CASK, MAP1LC3C, TNFRSF1B, KCNC4, VIP, SNX21, ERG28, PPP1R15B, HMGCR,
SLC60A2, C1QTNF3, YTHDC2, FAS, GNPTAB, ZFP14, TMEM131L, TMEM154, MTSS1, THBD, CYTL1, MRFAP1, SLC22A3, ST13, ARL4A, GPHRB, ATOH7, AGTR2, DDX10, DHDDS, OGA, ZNF583, CTSV, RPL22, DCBLD2,
NGEF, LRRC19, POLI, GRM6, SELENOH, MSRB2, HGF, SLC12A3, ST3GAL1, MAPK6, SMTNL2, F2RL1, ANKRD46, IRF4, DNAAF10, SLC30A3, TENT5C, CYSLTR2, PPP1R9A, BRAF, ZNF549, DPYD, C10orf67, EIF4EBP2

Link: http://www.targetscan.org/cgi-bin/targetscan/vert_70/targetscan.cgi?mirg=hsa-miR-4801
